# MP_ABNORMAL_AORTIC_ARCH_AND_AORTIC_ARCH_BRANCH_ATTACHMENT

Organism: Mus musculus
Source: MSigDB 2026.2.Mm, Mammalian Phenotype Ontology

any anomaly of the connection site of the aortic branches to the aortic arch, including the attachment sites for the left common carotid artery, the left subclavian artery, and the brachiocephalic trunk which further splits to form the right subclavian artery and the right common carotid artery

Members (35):
- Prmt7 (protein arginine N-methyltransferase 7)
- Hoxa1 (homeobox A1)
- Crkl (Crk like proto-oncogene, adaptor protein)
- Aldh1a2 (aldehyde dehydrogenase family 1, subfamily A2)
- 4933434E20Rik
- Chrd (chordin)
- Tcf7l2 (transcription factor 7 like 2, T cell specific, HMG box)
- Fbln1 (fibulin 1)
- Eya1 (EYA transcriptional coactivator and phosphatase 1)
- Myo9a (myosin IXa)
- Plxnd1 (plexin D1)
- Col4a2 (collagen, type IV, alpha 2)
- Dnah11 (dynein, axonemal, heavy chain 11)
- Vegfa (vascular endothelial growth factor A)
- Cited2 (Cbp/p300-interacting transactivator, with Glu/Asp-rich carboxy-terminal domain, 2)
- Nsun2 (NOL1/NOP2/Sun domain family member 2)
- Gbx2 (gastrulation brain homeobox 2)
- Fgf15 (fibroblast growth factor 15)
- Tgfb2 (transforming growth factor, beta 2)
- Fbln5 (fibulin 5)
- Pax9 (paired box 9)
- Kat6a (K(lysine) acetyltransferase 6A)
- Vangl2 (VANGL planar cell polarity 2)
- Tbx1 (T-box 1)
- Rala (Ras like proto-oncogene A)
- Chtop (chromatin target of PRMT1)
- Tfap2a (transcription factor AP-2, alpha)
- Sec24b (SEC24 homolog B, COPII coat complex component)
- H13 (histocompatibility 13)
- Cmip (c-Maf inducing protein)
- Brd2 (bromodomain containing 2)
- Pax3 (paired box 3)
- Gja5 (gap junction protein, alpha 5)
- Morc2a (microrchidia 2A)
- Nrp1 (neuropilin 1)

Exact source: MP:0010464
